# MP_PANCREATIC_ACINAR_CELL_ZYMOGEN_GRANULE_ACCUMULATION

Organism: Mus musculus
Source: MSigDB 2026.2.Mm, Mammalian Phenotype Ontology

a gradually increasing number of membrane-bounded, cytoplasmic secretory granules found in pancreatic acinar cells that contain inactive digestive enzyme precursors

Members (7):
- Rph3al (rabphilin 3A-like (without C2 domains))
- Cftr (CF transmembrane conductance regulator)
- Tk1 (thymidine kinase 1)
- Neurog3 (neurogenin 3)
- Vamp8 (vesicle-associated membrane protein 8)
- Neurod1 (neurogenic differentiation 1)
- Sytl1 (synaptotagmin-like 1)

Exact source: MP:0009161
